Organism: Canis lupus familiaris
Source: Gene Ontology annotations
Aspect: biological process
Evidence codes: IEA electronic annotation

Genes annotated directly (3):
- RRM1 (ribonucleotide reductase catalytic subunit M1): involved in, IEA
- SHMT1 (serine hydroxymethyltransferase 1): involved in, IEA
- TYMS (thymidylate synthetase): involved in, IEA

Further genes annotated to more specific terms (1):
TK1

GO term: dTMP biosynthetic process
The chemical reactions and pathways resulting in the formation of dTMP, deoxyribosylthymine monophosphate (2'-deoxyribosylthymine 5'-phosphate).
Identifier: GO:0006231
Synonyms: dTMP anabolism; dTMP biosynthesis; dTMP formation; dTMP synthesis
Parent terms: is a pyrimidine deoxyribonucleoside monophosphate biosynthetic process; is a pyrimidine deoxyribonucleotide biosynthetic process; is a dTMP metabolic process
Child terms with annotated genes: dTMP salvage (1)
